Organism: Homo sapiens
Source: Enrichr library Rare Diseases GeneRIF Gene Lists
Set type: genes associated with a disease
Resource: https://www.ncbi.nlm.nih.gov/gene/about-generif

Genes (113):
- ABCA1 (ATP binding cassette subfamily A member 1)
- ABCG1 (ATP binding cassette subfamily G member 1)
- ABCG2 (ATP binding cassette subfamily G member 2 (JR blood group))
- ACADVL (acyl-CoA dehydrogenase very long chain)
- ACVR2A (activin A receptor type 2A)
- ADAM12 (ADAM metallopeptidase domain 12)
- ADAMTS13 (ADAM metallopeptidase with thrombospondin type 1 motif 13)
- ADM (adrenomedullin)
- AHSP (alpha hemoglobin stabilizing protein)
- ANGPT1 (angiopoietin 1)
- ANGPT2 (angiopoietin 2)
- APOA1 (apolipoprotein A1)
- APOB (apolipoprotein B)
- BCL2 (BCL2 apoptosis regulator)
- BNIP3 (BCL2 interacting protein 3)
- BNIP3L (BCL2 interacting protein 3 like)
- C3 (complement C3)
- CASP3 (caspase 3)
- CAT (catalase)
- CCN1 (cellular communication network factor 1)
- CCN3 (cellular communication network factor 3)
- CD24 (CD24 molecule)
- CD34 (CD34 molecule)
- CD40 (CD40 molecule)
- CD40LG (CD40 ligand)
- CD46 (CD46 molecule)
- CD55 (CD55 molecule (Cromer blood group))
- CDH1 (cadherin 1)
- CDKN1C (cyclin dependent kinase inhibitor 1C)
- CFH (complement factor H)
- CFI (complement factor I)
- COMT (catechol-O-methyltransferase)
- CR1 (complement C3b/C4b receptor 1 (Knops blood group))
- CRP (C-reactive protein)
- CTNNAL1 (catenin alpha like 1)
- CYP11B2 (cytochrome P450 family 11 subfamily B member 2)
- CYP1A1 (cytochrome P450 family 1 subfamily A member 1)
- EDN1 (endothelin 1)
- ENG (endoglin)
- ENPP2 (ectonucleotide pyrophosphatase/phosphodiesterase 2)
- EPHX1 (epoxide hydrolase 1)
- ERCC2 (ERCC excision repair 2, TFIIH core complex helicase subunit)
- ERVW-1 (endogenous retrovirus group W member 1, envelope)
- F2 (coagulation factor II, thrombin)
- F5 (coagulation factor V)
- F7 (coagulation factor VII)
- FAS (Fas cell surface death receptor)
- FASLG (Fas ligand)
- FLT1 (fms related receptor tyrosine kinase 1)
- FUT4 (fucosyltransferase 4)
- GKN2 (gastrokine 2)
- GNB3 (G protein subunit beta 3)
- GSTM1 (glutathione S-transferase mu 1)
- GSTP1 (glutathione S-transferase pi 1)
- GSTT1 (glutathione S-transferase theta 1)
- HADHA (hydroxyacyl-CoA dehydrogenase trifunctional multienzyme complex subunit alpha)
- HADHB (hydroxyacyl-CoA dehydrogenase trifunctional multienzyme complex subunit beta)
- HELLPAR (HELLP associated long non-coding RNA)
- HLA-E (major histocompatibility complex, class I, E)
- HLA-G (major histocompatibility complex, class I, G)
- HMOX1 (heme oxygenase 1)
- HMOX2 (heme oxygenase 2)
- ICAM1 (intercellular adhesion molecule 1)
- IL1B (interleukin 1 beta)
- IL1RN (interleukin 1 receptor antagonist)
- INHA (inhibin subunit alpha)
- INHBC (inhibin subunit beta C)
- KRT18 (keratin 18)
- LEP (leptin)
- LEPR (leptin receptor)
- LGALS1 (galectin 1)
- LGALS13 (galectin 13)
- LPL (lipoprotein lipase)
- LTA (lymphotoxin alpha)
- MAPK1 (mitogen-activated protein kinase 1)
- MAPK14 (mitogen-activated protein kinase 14)
- MBL2 (mannose binding lectin 2)
- MIF (macrophage migration inhibitory factor)
- MMP2 (matrix metallopeptidase 2)
- MMP9 (matrix metallopeptidase 9)
- MTHFR (methylenetetrahydrofolate reductase)
- NAT2 (N-acetyltransferase 2)
- NFKB1 (nuclear factor kappa B subunit 1)
- NOD2 (nucleotide binding oligomerization domain containing 2)
- NOS3 (nitric oxide synthase 3)
- NQO1 (NAD(P)H quinone dehydrogenase 1)
- NR3C1 (nuclear receptor subfamily 3 group C member 1)
- PAPPA2 (pappalysin 2)
- PGF (placental growth factor)
- PPARG (peroxisome proliferator activated receptor gamma)
- PROC (protein C, inactivator of coagulation factors Va and VIIIa)
- PROZ (protein Z, vitamin K dependent plasma glycoprotein)
- PTPRC (protein tyrosine phosphatase receptor type C)
- RXRA (retinoid X receptor alpha)
- S100A8 (S100 calcium binding protein A8)
- SELE (selectin E)
- SELP (selectin P)
- SERPINE1 (serpin family E member 1)
- SIRT4 (sirtuin 4)
- SOD1 (superoxide dismutase 1)
- TAC3 (tachykinin precursor 3)
- TERT (telomerase reverse transcriptase)
- TFPI (tissue factor pathway inhibitor)
- TGFB3 (transforming growth factor beta 3)
- THBD (thrombomodulin)
- THBS1 (thrombospondin 1)
- TLR4 (toll like receptor 4)
- TNF (tumor necrosis factor)
- TTR (transthyretin)
- VCAM1 (vascular cell adhesion molecule 1)
- VEGFA (vascular endothelial growth factor A)
- VWF (von Willebrand factor)
- WWTR1 (WW domain containing transcription regulator 1)

Gene list: HELLP syndrome
